Phenotype: resistance to chemicals: decreased (dieldrin) (part 1 of 2)
Species: Saccharomyces cerevisiae S288C
Database: Saccharomyces Genome Database phenotype annotations
Parent terms: is a resistance to chemicals: decreased

Genes whose perturbation gives this phenotype (427):
- YLR111W: null, homozygous diploid, systematic mutation set PMID:23358190
- PCL6: null, homozygous diploid, systematic mutation set PMID:23358190
- YGR117C: null, homozygous diploid, systematic mutation set PMID:23358190
- NPR2: null, homozygous diploid, systematic mutation set PMID:23358190
- DSK2: null, homozygous diploid, systematic mutation set PMID:23358190
- RTN2: null, homozygous diploid, systematic mutation set PMID:23358190
- GSR1: null, homozygous diploid, systematic mutation set PMID:23358190
- YOR366W: null, homozygous diploid, systematic mutation set PMID:23358190
- FBP26 (fructose-2,6-bisphosphatase): null, homozygous diploid, systematic mutation set PMID:23358190
- CSF1: null, homozygous diploid, systematic mutation set PMID:23358190
- SLT2 (mitogen-activated serine/threonine-protein kinase SLT2): null, homozygous diploid, systematic mutation set PMID:23358190
- PDR1: null, homozygous diploid, systematic mutation set PMID:23358190
- YBL081W: null, homozygous diploid, systematic mutation set PMID:23358190
- YEL045C: null, homozygous diploid, systematic mutation set PMID:23358190
- ATG13: null, homozygous diploid, systematic mutation set PMID:23358190
- TIR4: null, homozygous diploid, systematic mutation set PMID:23358190
- YGL138C: null, homozygous diploid, systematic mutation set PMID:23358190
- YCL023C: null, homozygous diploid, systematic mutation set PMID:23358190
- SNT1: null, homozygous diploid, systematic mutation set PMID:23358190
- ARO2: null, homozygous diploid, systematic mutation set PMID:23358190
- COG8: null, homozygous diploid, systematic mutation set PMID:23358190
- YKL063C (uncharacterized protein): null, homozygous diploid, systematic mutation set PMID:23358190
- LEU3: null, homozygous diploid, systematic mutation set PMID:23358190
- ARL1: null, homozygous diploid, systematic mutation set PMID:23358190
- PIC2: null, homozygous diploid, systematic mutation set PMID:23358190
- AIM23: null, homozygous diploid, systematic mutation set PMID:23358190
- SBP1: null, homozygous diploid, systematic mutation set PMID:23358190
- SEC66: null, homozygous diploid, systematic mutation set PMID:23358190
- PBP1: null, homozygous diploid, systematic mutation set PMID:23358190
- SSK2: null, homozygous diploid, systematic mutation set PMID:23358190
- MSS2: null, homozygous diploid, systematic mutation set PMID:23358190
- YOR292C: null, homozygous diploid, systematic mutation set PMID:23358190
- YPT7: null, homozygous diploid, systematic mutation set PMID:23358190
- YDR455C: null, homozygous diploid, systematic mutation set PMID:23358190
- GSF2: null, homozygous diploid, systematic mutation set PMID:23358190
- IES5: null, homozygous diploid, systematic mutation set PMID:23358190
- LIP2: null, homozygous diploid, systematic mutation set PMID:23358190
- EFM3: null, homozygous diploid, systematic mutation set PMID:23358190
- SWD1: null, homozygous diploid, systematic mutation set PMID:23358190
- YOR199W: null, homozygous diploid, systematic mutation set PMID:23358190
- GCV3: null, homozygous diploid, systematic mutation set PMID:23358190
- STB3: null, homozygous diploid, systematic mutation set PMID:23358190
- MFT1 (Mft1p): null, homozygous diploid, systematic mutation set PMID:23358190
- TMS1: null, homozygous diploid, systematic mutation set PMID:23358190
- CSM1: null, homozygous diploid, systematic mutation set PMID:23358190
- VHS2: null, homozygous diploid, systematic mutation set PMID:23358190
- SNF11: null, homozygous diploid, systematic mutation set PMID:23358190
- RCK2: null, homozygous diploid, systematic mutation set PMID:23358190
- CDC73: null, homozygous diploid, systematic mutation set PMID:23358190
- NPR3: null, homozygous diploid, systematic mutation set PMID:23358190
- FMO1: null, homozygous diploid, systematic mutation set PMID:23358190
- UBC8: null, homozygous diploid, systematic mutation set PMID:23358190
- DPH2: null, homozygous diploid, systematic mutation set PMID:23358190
- PHO84: null, homozygous diploid, systematic mutation set PMID:23358190
- YBR225W: null, homozygous diploid, systematic mutation set PMID:23358190
- PPR1: null, homozygous diploid, systematic mutation set PMID:23358190
- LAP3 (bleomycin hydrolase): null, homozygous diploid, systematic mutation set PMID:23358190
- OSI1: null, homozygous diploid, systematic mutation set PMID:23358190
- EMP70: null, homozygous diploid, systematic mutation set PMID:23358190
- FRM2: null, homozygous diploid, systematic mutation set PMID:23358190
- COQ4: null, homozygous diploid, systematic mutation set PMID:23358190
- PTK2: null, homozygous diploid, systematic mutation set PMID:23358190
- XBP1: null, homozygous diploid, systematic mutation set PMID:23358190
- ATG29: null, homozygous diploid, systematic mutation set PMID:23358190
- SAT4: null, homozygous diploid, systematic mutation set PMID:23358190
- GYP1 (GTPase-activating protein GYP1): null, homozygous diploid, systematic mutation set PMID:23358190
- GTR1: null, homozygous diploid, systematic mutation set PMID:23358190
- YFR018C: null, homozygous diploid, systematic mutation set PMID:23358190
- LMO1: null, homozygous diploid, systematic mutation set PMID:23358190
- LUG1: null, homozygous diploid, systematic mutation set PMID:23358190
- PXP2: null, homozygous diploid, systematic mutation set PMID:23358190
- BRE5: null, homozygous diploid, systematic mutation set PMID:23358190
- RCE1: null, homozygous diploid, systematic mutation set PMID:23358190
- YLR171W: null, homozygous diploid, systematic mutation set PMID:23358190
- DMA1: null, homozygous diploid, systematic mutation set PMID:23358190
- JEM1: null, homozygous diploid, systematic mutation set PMID:23358190
- YJR079W: null, homozygous diploid, systematic mutation set PMID:23358190
- YOL013W-A: null, homozygous diploid, systematic mutation set PMID:23358190
- PLB1: null, homozygous diploid, systematic mutation set PMID:23358190
- HAL9: null, homozygous diploid, systematic mutation set PMID:23358190
- HXT12: null, homozygous diploid, systematic mutation set PMID:23358190
- MTG2: null, homozygous diploid, systematic mutation set PMID:23358190
- SIC1: null, homozygous diploid, systematic mutation set PMID:23358190
- UPS2: null, homozygous diploid, systematic mutation set PMID:23358190
- DFP3: null, homozygous diploid, systematic mutation set PMID:23358190
- MLO50: null, homozygous diploid, systematic mutation set PMID:23358190
- DTD1: null, homozygous diploid, systematic mutation set PMID:23358190
- YIL055C (uncharacterized protein): null, homozygous diploid, systematic mutation set PMID:23358190
- ATP2: null, homozygous diploid, systematic mutation set PMID:23358190
- TAT2: null, homozygous diploid, systematic mutation set PMID:23358190
- YBL012C: null, homozygous diploid, systematic mutation set PMID:23358190
- UBP6: null, homozygous diploid, systematic mutation set PMID:23358190
- COQ6: null, homozygous diploid, systematic mutation set PMID:23358190
- IES1: null, homozygous diploid, systematic mutation set PMID:23358190
- COQ9: null, homozygous diploid, systematic mutation set PMID:23358190
- MCR1: null, homozygous diploid, systematic mutation set PMID:23358190
- SIN3: null, homozygous diploid, systematic mutation set PMID:23358190
- YNR042W: null, homozygous diploid, systematic mutation set PMID:23358190
- SPT8: null, homozygous diploid, systematic mutation set PMID:23358190
- ATG3: null, homozygous diploid, systematic mutation set PMID:23358190
- MUD2 (Mud2p): null, homozygous diploid, systematic mutation set PMID:23358190
- COG5: null, homozygous diploid, systematic mutation set PMID:23358190
- RUD3 (Rud3p): null, homozygous diploid, systematic mutation set PMID:23358190
- ARR3: null, homozygous diploid, systematic mutation set PMID:23358190
- UBP13 (ubiquitin-specific protease UBP13): null, homozygous diploid, systematic mutation set PMID:23358190
- VPS55: null, homozygous diploid, systematic mutation set PMID:23358190
- HXT1 (hexose transporter HXT1): null, homozygous diploid, systematic mutation set PMID:23358190
- RPH1: null, homozygous diploid, systematic mutation set PMID:23358190
- QDR2: null, homozygous diploid, systematic mutation set PMID:23358190
- FUI1: null, homozygous diploid, systematic mutation set PMID:23358190
- YKR073C: null, homozygous diploid, systematic mutation set PMID:23358190
- YIP4: null, homozygous diploid, systematic mutation set PMID:23358190
- HOC1: null, homozygous diploid, systematic mutation set PMID:23358190
- YCR001W: null, homozygous diploid, systematic mutation set PMID:23358190
- EHT1 (medium-chain fatty acid ethyl ester synthase/esterase): null, homozygous diploid, systematic mutation set PMID:23358190
- PTC6: null, homozygous diploid, systematic mutation set PMID:23358190
- HTD2: null, homozygous diploid, systematic mutation set PMID:23358190
- TOM5: null, homozygous diploid, systematic mutation set PMID:23358190
- PDR16: null, homozygous diploid, systematic mutation set PMID:23358190
- RGI2: null, homozygous diploid, systematic mutation set PMID:23358190
- YAK1: null, homozygous diploid, systematic mutation set PMID:23358190
- PEX34: null, homozygous diploid, systematic mutation set PMID:23358190
- PYC1: null, homozygous diploid, systematic mutation set PMID:23358190
- TRM44: null, homozygous diploid, systematic mutation set PMID:23358190
- YHR022C: null, homozygous diploid, systematic mutation set PMID:23358190
- MTC2 (Mtc2p): null, homozygous diploid, systematic mutation set PMID:23358190
- IMP2: null, homozygous diploid, systematic mutation set PMID:23358190
- ATG5: null, homozygous diploid, systematic mutation set PMID:23358190
- MDM36: null, homozygous diploid, systematic mutation set PMID:23358190
- GPB2: null, homozygous diploid, systematic mutation set PMID:23358190
- SWT21: null, homozygous diploid, systematic mutation set PMID:23358190
- OST5: null, homozygous diploid, systematic mutation set PMID:23358190
- VPS74 (Vps74p): null, homozygous diploid, systematic mutation set PMID:23358190
- GLO2: null, homozygous diploid, systematic mutation set PMID:23358190
- REG1: null, homozygous diploid, systematic mutation set PMID:23358190
- YND1: null, homozygous diploid, systematic mutation set PMID:23358190
- SHR5: null, homozygous diploid, systematic mutation set PMID:23358190
- YMR158W-B: null, homozygous diploid, systematic mutation set PMID:23358190
- EMC1: null, homozygous diploid, systematic mutation set PMID:23358190
- SSK1: null, homozygous diploid, systematic mutation set PMID:23358190
- BGL2: null, homozygous diploid, systematic mutation set PMID:23358190
- QCR8 (ubiquinol--cytochrome-c reductase subunit 8): null, homozygous diploid, systematic mutation set PMID:23358190
- RMD5: null, homozygous diploid, systematic mutation set PMID:23358190
- SOL2: null, homozygous diploid, systematic mutation set PMID:23358190
- KAR4: null, homozygous diploid, systematic mutation set PMID:23358190
- GRE3: null, homozygous diploid, systematic mutation set PMID:23358190
- IMP21: null, homozygous diploid, systematic mutation set PMID:23358190
- YGR064W: null, homozygous diploid, systematic mutation set PMID:23358190
- PAR32: null, homozygous diploid, systematic mutation set PMID:23358190
- ATG7: null, homozygous diploid, systematic mutation set PMID:23358190
- MRS1: null, homozygous diploid, systematic mutation set PMID:23358190
- YEH2: null, homozygous diploid, systematic mutation set PMID:23358190
- YBR184W: null, homozygous diploid, systematic mutation set PMID:23358190
- RTT102: null, homozygous diploid, systematic mutation set PMID:23358190
- BCK2: null, homozygous diploid, systematic mutation set PMID:23358190
- YNL235C: null, homozygous diploid, systematic mutation set PMID:23358190
- FIG2: null, homozygous diploid, systematic mutation set PMID:23358190
- MET13: null, homozygous diploid, systematic mutation set PMID:23358190
- YRM1: null, homozygous diploid, systematic mutation set PMID:23358190
- TRX2: null, homozygous diploid, systematic mutation set PMID:23358190
- LPD1: null, homozygous diploid, systematic mutation set PMID:23358190
- SNO2: null, homozygous diploid, systematic mutation set PMID:23358190
- COX15: null, homozygous diploid, systematic mutation set PMID:23358190
- IDP1: null, homozygous diploid, systematic mutation set PMID:23358190
- SAP4: null, homozygous diploid, systematic mutation set PMID:23358190
- TIM18: null, homozygous diploid, systematic mutation set PMID:23358190
- YDR029W: null, homozygous diploid, systematic mutation set PMID:23358190
- CAT5 (putative monooxygenase CAT5): null, homozygous diploid, systematic mutation set PMID:23358190
- BSD2: null, homozygous diploid, systematic mutation set PMID:23358190
- CKB2: null, homozygous diploid, systematic mutation set PMID:23358190
- UBX4: null, homozygous diploid, systematic mutation set PMID:23358190
- GAT1: null, homozygous diploid, systematic mutation set PMID:23358190
- GSH2 (glutathione synthase): null, homozygous diploid, systematic mutation set PMID:23358190
- YCR006C: null, homozygous diploid, systematic mutation set PMID:23358190
- EMC3: null, homozygous diploid, systematic mutation set PMID:23358190
- OCA4: null, homozygous diploid, systematic mutation set PMID:23358190
- BRE2: null, homozygous diploid, systematic mutation set PMID:23358190
- REC104: null, homozygous diploid, systematic mutation set PMID:23358190
- ERG5: null, homozygous diploid, systematic mutation set PMID:23358190
- RFU1: null, homozygous diploid, systematic mutation set PMID:23358190
- INM1: null, homozygous diploid, systematic mutation set PMID:23358190
- MOT3: null, homozygous diploid, systematic mutation set PMID:23358190
- YML122C: null, homozygous diploid, systematic mutation set PMID:23358190
- RPL23A: null, homozygous diploid, systematic mutation set PMID:23358190
- APL5: null, homozygous diploid, systematic mutation set PMID:23358190
- YOL046C: null, homozygous diploid, systematic mutation set PMID:23358190
- REV7: null, homozygous diploid, systematic mutation set PMID:23358190
- YJL120W: null, homozygous diploid, systematic mutation set PMID:23358190
- OSH3: null, homozygous diploid, systematic mutation set PMID:23358190
- SFL1 (Sfl1p): null, homozygous diploid, systematic mutation set PMID:23358190
- WWM1: null, homozygous diploid, systematic mutation set PMID:23358190
- SNC2: null, homozygous diploid, systematic mutation set PMID:23358190
- PTM1: null, homozygous diploid, systematic mutation set PMID:23358190
- PEP4 (proteinase A): null, homozygous diploid, systematic mutation set PMID:23358190
- YIL089W: null, homozygous diploid, systematic mutation set PMID:23358190
- SHM2: null, homozygous diploid, systematic mutation set PMID:23358190
- APT2: null, homozygous diploid, systematic mutation set PMID:23358190
- MDM38: null, homozygous diploid, systematic mutation set PMID:23358190
- SSE2: null, homozygous diploid, systematic mutation set PMID:23358190
- SMN1: null, homozygous diploid, systematic mutation set PMID:23358190
- YER084W: null, homozygous diploid, systematic mutation set PMID:23358190
- POR2: null, homozygous diploid, systematic mutation set PMID:23358190
- MET8: null, homozygous diploid, systematic mutation set PMID:23358190
- PEX6: null, homozygous diploid, systematic mutation set PMID:23358190
- CKB1: null, homozygous diploid, systematic mutation set PMID:23358190
- CBR1: null, homozygous diploid, systematic mutation set PMID:23358190
- URC2 (Urc2p): null, homozygous diploid, systematic mutation set PMID:23358190
- MUM2: null, homozygous diploid, systematic mutation set PMID:23358190
- NMA2: null, homozygous diploid, systematic mutation set PMID:23358190
- YPT6: null, homozygous diploid, systematic mutation set PMID:23358190
- CAJ1 (Caj1p): null, homozygous diploid, systematic mutation set PMID:23358190
- ARL3: null, homozygous diploid, systematic mutation set PMID:23358190
- BAP2: null, homozygous diploid, systematic mutation set PMID:23358190
- PBS2: null, homozygous diploid, systematic mutation set PMID:23358190
